Gene set: HEC-1
Species: Homo sapiens
Database: Harmonizome dataset COSMIC Cell Line Gene CNV Profiles
Set type: cell line
Association: gene-cell line associations by copy number variation of gene across cell lines
Measurement: copy number variation by microarray

Low copy number (5):
- ARB2A (ARB2 cotranscriptional regulator A)
- POU5F2 (POU domain class 5, transcription factor 2)
- ZNF737 (zinc finger protein 737)
- ZNF826P (zinc finger protein 826, pseudogene)
- CNTNAP3B (contactin associated protein family member 3B)
